# Continuous Tremor

Organism: Homo sapiens
Source: DisGeNET, all sources
Class: Sign or Symptom

Score 0.3 or more (9):
- ACHE (acetylcholinesterase (Yt blood group))
- ADORA2A (adenosine A2a receptor)
- ADRB2 (adrenoceptor beta 2)
- ATP7A (ATPase copper transporting alpha)
- CHRM4 (cholinergic receptor muscarinic 4)
- CYP2D6 (cytochrome P450 family 2 subfamily D member 6 (gene/pseudogene))
- HTR1A (5-hydroxytryptamine receptor 1A)
- SCN8A (sodium voltage-gated channel alpha subunit 8)
- TRH (thyrotropin releasing hormone)

UMLS: C0234371
